Organism: Pseudomonas aeruginosa PAO1
Source: Gene Ontology annotations
Aspect: biological process
Evidence codes: IBA biological aspect of ancestor

Genes annotated directly (3):
- PA2529 (hypothetical protein): involved in, IBA
- PA4474 (hypothetical protein): involved in, IBA
- pmbA (PmbA protein): involved in, IBA

GO term: protein processing
Any protein maturation process achieved by the cleavage of a peptide bond or bonds within a protein. Protein maturation is the process leading to the attainment of the full functional capacity of a protein.
Identifier: GO:0016485
Synonyms: protein maturation by peptide bond cleavage; protein maturation by peptide bond hydrolysis
Parent terms: is a proteolysis; is a protein maturation
